# shortened QT interval

Organism: Mus musculus
Source: Mouse Genome Informatics, Mammalian Phenotype annotations of single-gene genotypes

decrease in the length of time required for ventricular depolarization and repolarization to occur, usually as a result of increased repolarization time, and is measured from the beginning of the QRS complex to the end of the T wave

Genes whose perturbation gives this phenotype (17):
- Pcdh18 (protocadherin 18): Pcdh18<tm1.1(KOMP)Vlcg>/Pcdh18<tm1.1(KOMP)Vlcg>
- Clcnkb (chloride channel, voltage-sensitive Kb): Clcnkb<em1(IMPC)Mbp>/Clcnkb<em1(IMPC)Mbp>
- Fsd2 (fibronectin type III and SPRY domain containing 2): Fsd2<em1(IMPC)Mbp>/Fsd2<em1(IMPC)Mbp>
- Pierce2 (piercer of microtubule wall 2): Pierce2<em1(IMPC)H>/Pierce2<em1(IMPC)H>
- Morc4 (microrchidia 4): Morc4<em1(IMPC)Mbp>/Y
- Rnf10 (ring finger protein 10): Rnf10<tm1b(KOMP)Wtsi>/Rnf10<tm1b(KOMP)Wtsi>
- Elovl5 (ELOVL fatty acid elongase 5): Elovl5<em1(IMPC)Tcp>/Elovl5<em1(IMPC)Tcp>
- Dnajc5b (DnaJ heat shock protein family (Hsp40) member C5 beta): Dnajc5b<tm1b(EUCOMM)Hmgu>/Dnajc5b<tm1b(EUCOMM)Hmgu>
- Scn5a (sodium channel, voltage-gated, type V, alpha): Scn5a<tm2.1(SCN5A)Rdn>/Scn5a<tm2.1(SCN5A)Rdn> PMID:21566215
- Usp35 (ubiquitin specific peptidase 35): Usp35<em1(IMPC)J>/Usp35<em1(IMPC)J>
- Ube4a (ubiquitination factor E4A): Ube4a<em1(IMPC)Tcp>/Ube4a<em1(IMPC)Tcp>
- Strip2 (striatin interacting protein 2): Strip2<tm1.2Tac>/Strip2<tm1.2Tac> PMID:27122098
- Ppp2r5c (protein phosphatase 2, regulatory subunit B', gamma): Ppp2r5c<em1(IMPC)Mbp>/Ppp2r5c<em1(IMPC)Mbp>
- Gja1 (gap junction protein, alpha 1): Gja1<tm7(Gja2)Kwi>/Gja1<tm7(Gja2)Kwi> PMID:17408477
- Cdh13 (cadherin 13): Cdh13<tm1b(EUCOMM)Hmgu>/Cdh13<tm1b(EUCOMM)Hmgu>
- Setd3 (SET domain containing 3): Setd3<tm1.1(NCOM)Mfgc>/Setd3<tm1.1(NCOM)Mfgc>
- Dhx15 (DEAH-box helicase 15): Dhx15<em1(IMPC)Tcp>/Dhx15<+>

Identifier: MP:0003900
Synonyms: decreased QT interval; reduced QT interval; short QT
Parent terms: is a abnormal QT interval
